gonadotropin secretion
Mus musculus, miEAA, miRPathDB GO Biological process mature

microRNAs (2):
mmu-miR-3074-1-3p, mmu-miR-875-5p
